CAPNS2 (Homo sapiens): relations recorded in curated interaction databases

CAPNS2 interacts with ACTA2 (IntAct/BioGRID) [PMID 26186194, 28514442, 33961781]; ACTBL2 (IntAct/BioGRID) [PMID 28514442, 33961781]; APP (BioGRID) [PMID 21832049]; ARMC10 (IntAct/BioGRID) [PMID 32296183]; ATP6AP2 (BioGRID) [PMID 33961781]; CAPN1 (IntAct/BioGRID) [PMID 26186194, 28514442, 33961781]; CAPN2 (HPRD) [PMID 11853546]; CAPNS1 (IntAct/BioGRID) [PMID 26186194, 28514442, 33961781]; CAST (IntAct/BioGRID) [PMID 26186194, 28514442, 33961781]; CCDC103 (IntAct/BioGRID) [PMID 28514442, 33961781]; CCR1 (BioGRID) [PMID 33961781]; CMTM5 (IntAct/BioGRID) [PMID 32296183]; E2F6 (BioGRID) [PMID 33961781]; FAM153B (BioGRID) [PMID 33961781]; FNDC5 (BioGRID) [PMID 33961781]; FTH1 (IntAct/BioGRID) [PMID 28514442]; GABPA (BioGRID) [PMID 33961781]; GLYR1 (IntAct/BioGRID) [PMID 26186194, 28514442]; GMCL1 (IntAct/BioGRID) [PMID 26186194, 28514442, 33961781]; GOT1 (BioGRID) [PMID 33961781]; KLHL11 (BioGRID) [PMID 33961781]; LIX1L (IntAct/BioGRID) [PMID 26186194, 28514442, 33961781]; NDUFS5 (BioGRID) [PMID 33961781]; NPPA (IntAct/BioGRID) [PMID 28514442]; NUDT3 (BioGRID) [PMID 33961781].
CAPNS2 interacts with OR2A4 (BioGRID) [PMID 33961781]; OXNAD1 (IntAct/BioGRID) [PMID 32296183]; PHACTR3 (IntAct/BioGRID) [PMID 32296183]; PINK1 (BioGRID) [PMID 33961781]; PPIC (IntAct/BioGRID) [PMID 32296183]; PRPF31 (IntAct/BioGRID) [PMID 32296183]; PRSS16 (BioGRID) [PMID 33961781]; PTDSS1 (BioGRID) [PMID 33961781]; RBFOX1 (IntAct/BioGRID) [PMID 28514442]; RBM42 (BioGRID) [PMID 33961781]; RIN1 (IntAct/BioGRID) [PMID 32296183]; RPS19BP1 (BioGRID) [PMID 33961781]; SARAF (BioGRID) [PMID 33961781]; SH2D3A (BioGRID) [PMID 33961781]; SLC25A6 (BioGRID) [PMID 33961781]; SRP9 (BioGRID) [PMID 33961781]; SSUH2 (BioGRID) [PMID 33961781]; ST6GALNAC6 (BioGRID) [PMID 33961781]; TBC1D22B (IntAct/BioGRID) [PMID 28514442, 33961781]; TEFM (BioGRID) [PMID 33961781]; THAP10 (BioGRID) [PMID 33961781]; TOMM6 (BioGRID) [PMID 33961781]; UPK1A (BioGRID) [PMID 33961781]; ZIC1 (IntAct/BioGRID) [PMID 28514442, 33961781]; ZNF154 (BioGRID) [PMID 33961781].